Organism: Homo sapiens
Source: MSigDB C2, Enrichment Map gene sets

Genes (16):
- CUZD1 (CUB and zona pellucida like domains 1)
- FOS (Fos proto-oncogene, AP-1 transcription factor subunit)
- HRAS (HRas proto-oncogene, GTPase)
- JUN (Jun proto-oncogene, AP-1 transcription factor subunit)
- MAP2K1 (mitogen-activated protein kinase kinase 1)
- MAPK1 (mitogen-activated protein kinase 1)
- MAPK3 (mitogen-activated protein kinase 3)
- MYC (MYC proto-oncogene, bHLH transcription factor)
- NFKB1 (nuclear factor kappa B subunit 1)
- NFKBIA (NFKB inhibitor alpha)
- PLCB1 (phospholipase C beta 1)
- PRKCA (protein kinase C alpha)
- PRKCB (protein kinase C beta)
- RAF1 (Raf-1 proto-oncogene, serine/threonine kinase)
- RELA (RELA proto-oncogene, NF-kB subunit)
- TNF (tumor necrosis factor)

Pathway: BIOCARTA_CDMAC_PATHWAY
